Pituitary resistance to thyroid hormone
Homo sapiens, Human Phenotype Ontology gene annotations

A condition in which the pituitary gland is partially resistant to thyroid hormone, so that it continues to secrete thyroid-stimulating hormone (TSH) until the blood level of thyroid hormone rises higher than normal.

Identifier: HP:0008227
Parent terms: is a Abnormality of the anterior pituitary

Genes with this phenotype in their diseases (2):
- GNAS (GNAS complex locus): Pseudohypoparathyroidism type 1B (ORPHA:94089, very rare); Pseudohypoparathyroidism type 1A (ORPHA:79443, very frequent); Pseudohypoparathyroidism type 1C (ORPHA:79444, very frequent)
- STX16 (syntaxin 16): Pseudohypoparathyroidism type 1B (ORPHA:94089, very rare)
